Lung V2 (HLCA)-ann Level 4-Transitional Club AT2
Homo sapiens, Enrichr library Azimuth 2023

Set type: marker genes of a cell type
Resource: https://azimuth.hubmapconsortium.org/

Genes (9):
SFTA1P, C16orf89, SCGB1A1, PIGR, SCGB3A2, KRT7, FOLR1, KLK11, RNASE1
